# Antibody measurement (procedure)

Organism: Homo sapiens
Source: Enrichr library DisGeNET
Set type: genes associated with a disease
Resource: https://www.disgenet.org

Genes (10):
GPANK1, HLA-DQB1, PBX2, LRIG1, BTNL2, EHMT2, PRRC2A, BAG6, HLA-DRA, LY6G5B
